GLG1
Homo sapiens, miEAA, NPInter mature

microRNAs (22):
hsa-miR-609 hsa-miR-202-3p hsa-miR-103a-2-5p hsa-miR-3188 hsa-miR-603 hsa-miR-376c-3p hsa-miR-527 hsa-miR-377-3p hsa-miR-3163 hsa-miR-518a-3p hsa-miR-660-5p hsa-miR-2053 hsa-miR-196b-3p hsa-miR-548d-3p hsa-miR-342-3p hsa-miR-544a hsa-miR-583 hsa-miR-548t-5p hsa-miR-323a-3p hsa-miR-124-3p hsa-miR-137-3p hsa-miR-196a-3p
